Coronary Syndrome
Homo sapiens, Enrichr library GeDiPNet 2023

Set type: genes associated with a disease
Resource: http://gedipnet.bicnirrh.res.in/

Genes (56):
- TMEM231 (transmembrane protein 231)
- IL6 (interleukin 6)
- CRP (C-reactive protein)
- VIM (vimentin)
- TOMM5 (translocase of outer mitochondrial membrane 5)
- CKM (creatine kinase, M-type)
- ARPC1A (actin related protein 2/3 complex subunit 1A)
- SCARB1 (scavenger receptor class B member 1)
- VCL (vinculin)
- ITGB3 (integrin subunit beta 3)
- HSPA8 (heat shock protein family A (Hsp70) member 8)
- SERPINC1 (serpin family C member 1)
- CASTOR3P (CASTOR family member 3, pseudogene)
- APOE (apolipoprotein E)
- FHIT (fragile histidine triad diadenosine triphosphatase)
- TNF (tumor necrosis factor)
- UGT2B7 (UDP glucuronosyltransferase family 2 member B7)
- HSPD1 (heat shock protein family D (Hsp60) member 1)
- GABRB1 (gamma-aminobutyric acid type A receptor subunit beta1)
- CAPZB (capping actin protein of muscle Z-line subunit beta)
- GSTP1 (glutathione S-transferase pi 1)
- TUBB1 (tubulin beta 1 class VI)
- ARHGDIB (Rho GDP dissociation inhibitor beta)
- FRMD5 (FERM domain containing 5)
- MMP9 (matrix metallopeptidase 9)
- TP53BP1 (tumor protein p53 binding protein 1)
- GSN (gelsolin)
- FAM114A1 (family with sequence similarity 114 member A1)
- LDHB (lactate dehydrogenase B)
- FASN (fatty acid synthase)
- TPM4 (tropomyosin 4)
- RAB7B (RAB7B, member RAS oncogene family)
- PDIA3 (protein disulfide isomerase family A member 3)
- SOD2 (superoxide dismutase 2)
- TNNI3 (troponin I3, cardiac type)
- ACTG1 (actin gamma 1)
- GLCCI1 (glucocorticoid induced 1)
- CATSPER2P1 (CATSPER2 pseudogene 1)
- LPA (lipoprotein(a))
- PON1 (paraoxonase 1)
- PAPPA (pappalysin 1)
- CELSR2 (cadherin EGF LAG seven-pass G-type receptor 2)
- TNNT2 (troponin T2, cardiac type)
- CKB (creatine kinase B)
- PSMB1 (proteasome 20S subunit beta 1)
- TLR4 (toll like receptor 4)
- CYP3A51P (cytochrome P450 family 3 subfamily A member 51, pseudogene)
- CYP3A7-CYP3A51P (CYP3A7-CYP3A51P readthrough)
- PLA2G7 (phospholipase A2 group VII)
- CST3 (cystatin C)
- ADCY9 (adenylate cyclase 9)
- GAPDH (glyceraldehyde-3-phosphate dehydrogenase)
- BTD (biotinidase)
- CYP3A7 (cytochrome P450 family 3 subfamily A member 7)
- TUBA1C (tubulin alpha 1c)
- ENO1 (enolase 1)
